Set: Cystic kidney disease
Species: Homo sapiens
Database: Enrichr library PheWeb 2019
Set type: genes mapped to variants associated with a trait
Resource: http://pheweb.sph.umich.edu/

Genes (18):
- ACSS3 (acyl-CoA synthetase short chain family member 3)
- ANXA1 (annexin A1)
- CDKN2AIP (CDKN2A interacting protein)
- HACE1 (HECT domain and ankyrin repeat containing E3 ubiquitin protein ligase 1)
- HGF (hepatocyte growth factor)
- IBA57 (iron-sulfur cluster assembly factor IBA57)
- NR3C2 (nuclear receptor subfamily 3 group C member 2)
- NTNG1 (netrin G1)
- OR11L1 (olfactory receptor family 11 subfamily L member 1)
- OSBPL5 (oxysterol binding protein like 5)
- PPFIA2 (PPFI scaffold protein A2)
- ROBO1 (roundabout guidance receptor 1)
- RPS6KA2 (ribosomal protein S6 kinase A2)
- TERF2IP (TERF2 interacting protein)
- TRAV38-2DV8 (T cell receptor alpha variable 38-2/delta variable 8)
- TXN2 (thioredoxin 2)
- VLDLR (very low density lipoprotein receptor)
- ZNF479 (zinc finger protein 479)
